Kinase: CSNK1A1L (casein kinase 1 alpha 1 like)
Species: Homo sapiens
Database: KEA3, prePPI library
Content: binding partners predicted by PrePPI

Interacting proteins (252):
MAP3K11, DCLK1, PRKACG, PIK3R4, CAMKK1, GAK, CDK2, SRC, TRIB3, MAPK3, CDK11B, PRKAA1, PRKCA, MATK, DYRK1B, MAP3K10, BRSK1, WNT6, CDK9, MAP3K7, TESK1, MKNK1, GRB2, RPA1, MESP1,
APC2, SYNCRIP, SRMS, CSNK1G3, PPP2R1A, RPA2, PKN1, MAST1, EPHA5, CDC37, CSNK1E, STK33, MAST4, TUBB4B, CDKL4, CAMKK2, CAMK1D, MKNK2, FAM170A, TNIK, NUAK1, SGK3, BMPR1B, PRKACA, SRPK3,
EGFR, VCAM1, BTK, AURKA, LATS2, CHEK1, MAPK11, CSK, MAP3K15, CSNK1D, LIMK1, STK3, DCLK2, MYLK4, TSSK3, TUBB4A, PIM3, RPS6KB2, RPS6KA2, HSP90AB1, CIT, CDK14, CDK1, SCYL2, SLC25A5,
AAK1, TSSK1B, PPP1CA, KALRN, CCND1, CCNB1, ERN2, TNFRSF1B, RYK, GSK3B, ARRB2, BCR, AKT1, AKT2, CTNNB1, MUSK, HNRNPR, PRKAR1B, HIPK4, PRKCE, PRKD3, PLK1, MAP2K6, BMX, NLK,
MAP3K19, RAD23B, SPTBN1, PPP2CA, PRKX, NRBP1, PRKCQ, CCND3, JAM2, MYLK3, ANKK1, MAPKAPK2, PHKG2, TSC2, PRKD1, TTBK1, ACVR1C, EZR, GRK1, PAK3, PSKH2, CSNK1A1, CSNK1A1L, RPA3, STK4,
NEK3, PRKCG, MAP2K7, TNFRSF1A, CSNK2A1, PDPK1, RPS6KC1, DYRK1A, PPP1CB, FBXW11, MAK, NPR1, MAPK1, BTRC, PABPC1, ILK, KSR2, ROCK1, MAP3K14, HIPK3, PSKH1, SCYL1, PNCK, CDC42BPA, CDK11A,
MELK, DAPK2, NRBP2, STK25, PRKCH, CEACAM3, PROP1, MAP4K1, CSNK1G1, MAP2K2, HNRNPH1, MAP3K4, YWHAZ, CSNK2A3, MAPK4, GRB10, PRKCI, JUN, CDK10, GRK4, GSC, BARX1, PPP2CB, PKMYT1, PHKG1,
STK11, TNK2, PYGO2, PDPK2P, MAP3K5, MAPKAPK5, MAP2K3, YWHAQ, CSNK2A2, LTK, CCNO, PKN3, RPS6KB1, HHEX, SRPK2, SMAD3, TGFBR1, STK38, PRKCD, NHERF1, EEF1G, STK32C, TEC, CAMK2A, RIOK3,
MAP4K3, GRK5, CSNK1G2, PTK6, CSNK2B, TSSK2, MAP2K1, HNRNPK, CDK5, RBM39, MAP3K3, CDC42BPB, NEK10, PIM1, PRKCZ, NEK5, APC, EP300, GSK3A, LATS1, ULK2, MSN, IRAK1, GRK2, CCNY,
AKT3, ROR2, RAF1, HSPA8, RPS6KA4, STAT1, PRKCB, EPHA10, CHEK2, GRK7, JAK3, MARK2, PAK2, MAPK15, BRSK2, PRKACB, CEBPE, PAK4, PAK1, RPS6KA3, MAP4K5, SGK1, PTK2, HSP90AA1, GNB2,
ACVR2B, ITK
